endoplasmic reticulum tubular network membrane
Schizosaccharomyces pombe, Gene Ontology annotations

The membrane of the endoplasmic reticulum tubular network.

Identifier: GO:0098826
Parent terms: is a endoplasmic reticulum membrane; part of endoplasmic reticulum tubular network
Child terms with annotated genes: cortical endoplasmic reticulum membrane (5)
Aspect: cellular component
Evidence codes: EXP inferred from experiment

Genes annotated directly (2):
- rtn1 (reticulon Rtn1): is active in, EXP PMID:37553386
- yop1 (ER membrane protein DP1/Yop1): is active in, EXP (existence overlaps single-celled organism vegetative growth phase) PMID:37553386

Further genes annotated to more specific terms (5):
msy1, scs2, scs22, tcb1, tcb3
